Disease: synovial sarcoma
Species: Rattus norvegicus
Database: Alliance of Genome Resources disease annotations
Description: A synovium cancer which develops in the synovial membrane of the joints.
Identifier: DOID:5485
Synonyms: synovial sarcomas; Synovioma; synoviomas
Parent terms: is a sarcoma; is a synovium cancer; is a Connective Tissue Neoplasms
Evidence codes: IEA electronic annotation

Associated genes (4):
- Ss18 (SS18 subunit of BAF chromatin remodeling complex): implicated via orthology, IEA based on SS18 (Hsa)
- Smarcb1 (SWI/SNF related BAF chromatin remodeling complex subunit B1): marker via orthology, IEA based on SMARCB1 (Hsa)
- Ssx1 (SSX family member 1): implicated via orthology, IEA based on SSX1 (Hsa)
- Ssx2 (SSX family member 2): implicated via orthology, IEA based on SSX1 (Hsa)
